# positive regulation of protein ubiquitination

Organism: Sus scrofa
Source: Gene Ontology annotations
Aspect: biological process
Evidence codes: IBA biological aspect of ancestor; IEA electronic annotation

Any process that activates or increases the frequency, rate or extent of the addition of ubiquitin groups to a protein.

Genes annotated directly: involved in, IBA; IEA (6):
BIRC2, COMMD1, INAVA, LOC100622590, PHF23, XIAP

Genes annotated directly: involved in, IEA (23):
- UBQLN1 (ubiquilin 1)
- LAPTM5 (lysosomal protein transmembrane 5)
- TBC1D7 (TBC1 domain family member 7)
- STUB1 (STIP1 homology and U-box containing protein 1)
- CRY1 (cryptochrome circadian regulator 1)
- GSK3A (glycogen synthase kinase 3 alpha)
- PSMD10 (proteasome 26S subunit, non-ATPase 10)
- HSPA5 (heat shock protein family A (Hsp70) member 5)
- HDAC3 (histone deacetylase 3)
- CUL3 (cullin 3)
- WFS1 (wolframin ER transmembrane glycoprotein)
- FBXO4 (F-box protein 4)
- FBXW7 (F-box and WD repeat domain containing 7)
- AXIN1 (axin 1)
- SPHK1 (sphingosine kinase 1)
- LRRK2 (leucine rich repeat kinase 2)
- PAXIP1 (PAX interacting protein 1)
- SPRTN (SprT-like N-terminal domain)
- AMER1 (APC membrane recruitment protein 1)
- PRICKLE1 (prickle planar cell polarity protein 1)
- TSPYL5 (TSPY like 5)
- RIPK2 (receptor interacting serine/threonine kinase 2)
- UBE3A (ubiquitin protein ligase E3A)

Genes annotated directly: involved in, IBA (5):
A0A287BH83, FANCI, FBXO33, NDFIP1, NDFIP2

Further genes annotated to more specific terms (10):
CDC20 DDX3X FANCM KCTD10 MARCHF7 MTA1 PTPN22 RBX1 SPSB4 UBE2V2

Identifier: GO:0031398
Synonyms: up regulation of protein ubiquitination; up-regulation of protein ubiquitination; upregulation of protein ubiquitination
Parent terms: is a regulation of protein ubiquitination; is a positive regulation of protein modification by small protein conjugation or removal
Regulates: positively regulates protein ubiquitination
Child terms with annotated genes: positive regulation of ubiquitin-protein transferase activity (1); positive regulation of protein autoubiquitination (3); positive regulation of protein monoubiquitination (2); positive regulation of protein polyubiquitination (10)
